Organism: Homo sapiens
Source: Harmonizome dataset Pathway Commons Protein-Protein Interactions
Set type: interacting protein
Association: protein-protein associations from low-throughput or high-throughput protein-protein interaction data
Measurement: association by data aggregation

Genes (12):
CASK CDC14B CENPF GRB7 MINK1 NCAPG NPM1 NUMA1 NUP98 PPID SH3GL3 SMARCA4

Gene set: CASKIN1
CASK interacting protein 1.  (NCBI Entrez Gene Database, 57524)
Link: http://www.ncbi.nlm.nih.gov/gene/57524
